Halorhodospira halochloris: curated Gene Ontology annotations
Source: UniProt-GOA
Evidence codes: EXP inferred from experiment; IDA direct assay

dimethylglycine N-methyltransferase activity (molecular function, GO:0052729)
- Q9KJ21 (Sarcosine/dimethylglycine N-methyltransferase): enables, EXP PMID:10896953; enables, IDA PMID:11319079

glycine N-methyltransferase activity (molecular function, GO:0017174)
- Q9KJ22 (Glycine/sarcosine N-methyltransferase): enables, EXP PMID:11319079; enables, EXP PMID:10896953

sarcosine N-methyltransferase activity (molecular function, GO:0052730)
- Q9KJ21: enables, EXP PMID:10896953; enables, IDA PMID:11319079
- Q9KJ22: enables, EXP PMID:11319079; enables, EXP PMID:10896953

glycine betaine biosynthetic process (biological process, GO:0031456)
- Q9KJ21: involved in, IDA PMID:11319079
- Q9KJ22: involved in, IDA PMID:11319079

methylation (biological process, GO:0032259)
- Q9KJ21: involved in, IDA PMID:11319079
